Zfp655 (zinc finger protein 655)
Mus musculus, DoRothEA, low-confidence levels D and E

Confidence scale: A (highest, curated) to E (lowest, predicted from motifs or co-expression)

Confidence E, positive mode of regulation (610):
Usp33, Gk5, Pp2d1, Btaf1, Qrich1, Psmd6, Tbrg1, Rev1, Dcaf5, Skic3, Usp49, Ddx17, Cpsf6, Mtcp1, Sft2d2, Srrm2, R3hcc1l, Dhx15, Trit1, Fam199x, Zzef1, Dele1, Secisbp2, Ppp4r3a, Hnrnpdl,
Senp5, Gon4l, Proser3, Med23, Ppfia1, Ankrd49, Tnpo2, Rspry1, Etaa1, Armc8, Dad1, Tut7, Mark3, Trim52, Raf1, Nipbl, Ube4a, Sf1, Dmtf1l, Cul4a, Ubr2, Ahi1, Sugp2, Gan, Zbtb35,
Pan3, Prmt3, Polr3e, Nasp, Chd1, Zfp160, Taf11, Zfp451, Brwd1, Usp15, Phf20l1, Zfp326, Ogt, Ccar1, Pik3c3, Sacm1l, Capn7, Slc11a2, Zmym6, Tstd2, Fbxw2, Rpain, Zkscan1, 3110001I22Rik, Phf8,
Trim39, Prdm15, Vps13a, Arhgap26, Mfsd8, Ago4, Uba3, Ankrd28, Entpd4b, Naa16, Arih2, Fam221a, Nsmaf, LTO1, Zfp800, Elk4, Ccnt1, Mosmo, Sfswap, Tnks2, Dido1, Dhx38, Cldnd1, Prdm2, Taf2,
Rabggtb, Setd5, Zscan25, Snrpc, Edem1, Trim38, Tssk4, Nup43, Slc30a7, Dcun1d2, Zfp207, Bltp3a, Abhd18, Ripk1, Appl2, Romo1, Cdk12, Ddx42, Ss18, Faf2, Zcchc8, Golt1b, Zfp354b, Kmt2d, Psmd5,
Rsrc2, Stx16, Ndst2, Fars2, Pabir2, Ptpn2, Fam91a1, N4bp2, Zscan29, Phf10, Trim33, Ap1g1, Npat, Hnrnpd, Eif2a, Prpf40a, Map4k5, Dhx33, Rab11fip2, Supv3l1, Rnf149, Arid2, Ptar1, Braf, Edrf1,
Zbtb44, Cog3, Xpnpep1, Usp8, Bnip2, Pfdn1, Mapk8, Wdr75, Maskbp3, Ankra2, Atg14, Necap1, Cramp1, Zfp560, Chchd2, Pcgf3, Zfp12, Ppp6r3, Sec16a, Tbk1, Npepps, Nae1, Mfn1, Vps54, Hspbap1,
Park7, Chd2, Hycc2, Arxes1, Kin, Srsf1, Rnmt, Tasor2, Wdr91, Nup107, Ankrd11, Rbm26, 2410004B18Rik, Xpo4, Senp2, Ankrd12, Ubn2, Nit2, Ino80d, Ss18l1, Ccnt2, Dynlrb1, Prdx2, Ralgapb, Zbtb43,
Tent4a, Arxes2, Srsf11, Sec22b, Akap8, Supt7l, Rbsn, Pcsk7, Bloc1s6, Exosc8, Mdm2, Clip4, Cd46, Rc3h2, Zfp128, Gabpb1, Sepsecs, Atg12, Relch, Rictor, Man2c1, Pnn, Dmtf1, Pphln1, Tmem212,
Cd47, Gnas, Gripap1, Pigl, Hnrnpl, Rfwd3, Fam193a, Prpf4b, Dnajc2, Ccnl2, Ciao1, Tdg, Rbm39, Ythdc2, Tardbp, Smc5, Wdr26, Sltm, Rnpc3, Trnt1, Dcaf8, Tmem168, Mrrf, Dcp2, Mrpl17,
Nup85, Bclaf3, 0610030E20Rik, Tmem161b, Kansl3, Rbbp6, Nfe2l3, Zfp11, Rbm28, Polr2b, Pdcd2, Dhx36, Zfc3h1, Pex1, Atg2b, Foxj3, Fubp1, Glmn, Lsm8, Zfp397, Wdr19, Sec61a2, Nktr, Rint1, Nup50l,
Atxn7, Acad8, Ubxn4, Ilkap, Tmx3, Ndufaf7, Rps6kb1, Dclre1c, Ccdc66, Pias2, Larp4b, Med6, Tmem165, Pnisr, Otud3, Ago3, Zfy1, Srsf5, Fus, Fsaf1, Baz2a, Mysm1, Rufy2, Zmym2, Gpatch2l,
Ilf3, Smg1, Rif1, Khdc4, Usp42, Gpatch8, Gapvd1, Ccdc57, Wdr37, Mtmr10, Cflar, Mbd4, Brwd3, Zkscan8, Masp2, Wdr20rt, Pikfyve, Casp2, Mtmr9, Exoc3, Nup205, Tex10, Tada2a, Kmt2b, Nup50,
Adpgk, Lrrc39, Chfr, Prrc2c, Map3k7, Taf1d, Luc7l3, Uhrf2, Usp16, Rbm34, Pom121, Tepsin, Naa35, Gtf2ird2, Klhdc4, Ppwd1, Baz1a, Rpap2, Trim13, Szt2, Nme9, Asxl1, Snip1, Dop1a, Cwc25,
Whamm, Zc3h11a, Rasa2, Ddx46, Cdk13, Xrn1, Sart3, Mtx3, Rcor3, Vcpkmt, Ireb2, Tm2d1, Tbp, Wsb1, Fnbp4, Tmem41b, Naxe, Bclaf1, Vps13c, Echs1, Sap30bp, Akap9, Ttc14, Psme4, Atr,
Neu3, Mtmr1, Trim44, BC048507, Dicer1, 2700049A03Rik, Setd6, Ttc19, Rmp64, Med28, Wdr11, Exosc2, Slc30a9, Eif2b1, Mbtd1, Zswim8, Odr4, Krit1, Tent2, U2surp, Slc9a8, Dcun1d4, Nol8, Purb, Ly6g5b,
Luc7l2, Mon2, Irgq, Zfp169, Eogt, Rap2c, Brd1, Eif2b5, Wdr73, Celf1, Tbc1d20, Haus6, Trmt11, Kdm2a, Atad2b, Ccnl1, Golgb1, Hnrnph1, BC048403, Hectd1, Golga4, Uspl1, Ufm1, Ccnc, Hgs,
Nrde2, Fam76b, Zfyve27, Itsn2, Fnta, Khnyn, Ist1, Socs4, Entpd4, Smurf2, Crebzf, Dynll1, Snrpa1, C9orf72, Senp6, Pafah1b1, Cep95, Maml1, Zbtb11, Nom1, Pigg, Ddhd1, Rbm25, Hgsnat, Zdhhc17,
Tyw5, Rbak, Wdr36, Mier3, Zfp961, Txlng, Edc4, Lrch3, Cdc42se1, Nup42, Rbm33, Usp48, Marchf6, Dnajb14, Tab3, Wdr55, Zng1, Zfp612, Zdhhc6, Calr, Ndufa12, Exosc10, Ccdc18, Sf3b1, Zbtb5,
Rbm17, Tnrc6a, Ddx39b, Nr2c1, Zfp280c, Pmpcb, Smndc1, Avl9, Tial1, Nup58, Paxbp1, Dennd4a, Prkaa1, Ncbp3, Prpf39, Scaf11, Ago2, AI597479, Usp45, Mtmr7, Sec23ip, Ost4, Nfatc2ip, Ankhd1, Usp24,
Ube2g2, Ubp1, Gtf3c2, Mdm4, Fktn, Mettl3, Ern1, Rc3h1, Sin3b, Zfy2, Ddx5, Arfgef1, Dis3, Strada, Chd9, Arap2, Pcf11, Msl3, Ric1, Wdfy2, Ankrd17, Ptpn1, Nfx1, Rad54l2, Tnks,
Trpm7, Otud6b, Sun1, Jmjd1c, Zfp791, Sfpq, Rab2b, Ankrd13c, Fam219b, Hspa14, Cttn, Wtap, Ddx47, Arel1, Nop14, Zfp7, Proser1, Fam184b, Washc4, Cnot2, Kdm1a, Sec24c, Setdb1, N4bp2l2, Wdr20,
Abca5, Selenoi, Tcerg1, U2af1, 1810030O07Rik, Ewsr1, Marchf1, Asb14, Zranb2, Cblb, Cept1, Slc25a46, Arl2, Srsf2, Sod1, Lrig2, Tpp2, Trmt13, Zkscan14, Scyl2, Srsf4, Zc3h8, Ubxn7, Flvcr1, Pip5k1a,
Usp3, Lgals8, Angel2, Wdr33, Otud4, Srsf10, Slc4a5, Mapkapk5, Ikzf5, Eny2, Rars2, Ankle2, Rasa1, Ttc17, Thoc2, Atp6v0a2, Casp8, Ggnbp2, Slc25a16, Mcm3ap, Zfp566, Naa25, Pitrm1, Atxn3, Vps36,
Supt16, Ndufa10, Vamp4, Rps6ka5, Fbxo9, Dgkh, Nr2c2, Arglu1, Kctd3, Irak4
